# EmbryonicStemCell_Xu09_100genes

Organism: Homo sapiens
Source: GeneSigDB
Tissue: Embryonic Stem Cell
Study organism: Human
Platform: Illumina HumanWG 6 V3
Source paper: PMID 19658189, TableS9b1

Table S9B Comparison of genes upregulated in enriched cardiomyocytes (CM vs EB) identified by 2 studies (Cao et al  and this study) (ND: not detected as being up-regulated in percoll gradient enriched Cardiomyocytes by Cao et al)

Genes (92):
ACTA2, ACTN2, ADRB2, AGO3, ANKRD1, ATP6V1D, BAG3, BMP7, CALD1, CAMK2D, CAV2, CCSAP, CD58, CDH2, CLIC5, CNN1, COL4A3, CPEB2, CYCS, DTNA, DUSP10, EPHA2, GADD45A, GCNA, HBEGF,
HSPB1, HSPB8, ITGAV, ITGB1, JAK2, JAZF1, KCNMB1, KLHDC8B, LDLRAD4, LMO7, LRRC2, LRRC73, LRRFIP2, MGST2, MSRB3, MXRA7, MYBPC3, MYBPHL, MYH11, MYH6, MYH7, MYH7B, MYL2, MYL3, MYL4,
MYL7, MYL9, MYO18A, MYO18B, NDFIP2, NDUFS1, NES, NKIRAS1, NPPA, NPPB, PALLD, PCGF5, PDLIM7, PEA15, PTPN21, RAB21, REEP3, REEP5, RHOC, RIT1, RNF14, RRAGD, RUNX1, SAA1, SERTAD1,
SHB, SLC26A9, SLC6A4, SORT1, STK38L, TEX261, TLL2, TMEM25, TMOD1, TNNC1, TNNI1, TNNI3, TNNT2, TPM1, TPM2, TSPAN2, ZDHHC2
